Organism: Gallus gallus
Source: Gene Ontology annotations
Aspect: cellular component
Evidence codes: IBA biological aspect of ancestor; IEA electronic annotation

Genes annotated directly (2):
- GRXCR1 (glutaredoxin and cysteine rich domain containing 1): is active in, IBA | located in, IEA
- DCDC2 (doublecortin domain containing 2): is active in, IBA | located in, IEA

Genes annotated directly: located in, IEA (4):
CDC14A CDC14B RAC1 RSPH9

Further genes annotated to more specific terms (2):
- IFT20 (intraflagellar transport 20)
- MKKS (MKKS centrosomal shuttling protein)

GO term: kinocilium
A nonmotile primary cilium that is found at the apical surface of auditory receptor cells. The kinocilium is surrounded by actin-based stereocilia.
Identifier: GO:0060091
Parent terms: is a neuron projection; is a 9+2 non-motile cilium; part of stereocilium bundle; part of organelle
Child terms with annotated genes: kinociliary basal body (2)
